Organism: Homo sapiens
Source: GeneSigDB
Tissue: Ovarian
Study organism: Human
Platform: affy_HuGeneFL
Source paper: PMID 12629520, Table21

Genes (18):
STAT5A, SLC25A11, GPS2, NMT1, P4HB, CDC6, BECN1, PHB1, NUP88, HOXB7, NME1, ACADVL, COX11, ARHGDIA, BLMH, NPEPPS, PFN1, AKAP1

Signature: Ovarian_Presneau03_37genes
Table 2. Description of genes selected based on differential patterns of gene expression of the 12 NOSEs versus the EOC cell lines 3 Genes or probe sets overexpressed in at least one EOC sample compared to the panel of 12 NOSES. 4 Genes identified as candidate genes based on a cutoff of greater than or equal to threefold difference between the EOC cell lines and the panel of 12 NOSEs
